Transcription factor: PRRX1 (paired related homeobox 1)
Species: Homo sapiens
Database: ChEA3 tissue library, cervix
Content: genes co-expressed with the factor in samples of this tissue

Co-expressed genes (300):
WNT2, ANGPTL2, DCN, VAT1L, GPC6, COL24A1, PCDHB3, WT1, C1S, PDGFRA, COL1A2, TMOD1, CPXM1, TBC1D3E, SPHKAP, SERPINF1, PCDHA3, CYBRD1, MMP2, PCDHA6, PCDHA7, MAP1A, C1R, CXCL12, CTSO,
FAM162B, HOXD12, FGF7, HEPH, SLC40A1, RP11-798K23.5, HOXD13, COL14A1, PCDHGB4, PCDHGB7, FAM20A, PLPP4, NIPAL2, STON1, SNAP91, CEMIP, SNX9, KCND2, PAM, SELENOP, RNF144A, PWWP3B, SLC2A10, NLGN1, MXRA8,
MAGEH1, CNRIP1, METTL24, ADAM33, PCDHB5, RP11-703I16.3, SMPDL3A, TCEAL2, BRINP1, PAMR1, OLFML3, LUM, PTGDR, CD248, MAN1A1, HFM1, LRCH2, CTSK, BCL2L10, SPON2, ABCA6, GTF2IP4, FMOD, RBMXP4, LOC100421166,
CDO1, PCDHGA3, HSPB6, PCDHGA12, EMILIN1, ITM2B, NDN, MAPK10, TCEAL7, LL0XNC01-240C2.1, TPST1, KCNK2, PCDHGA11, POMC, FAM131B, H2BW2, ANPEP, PCDHGB2, XPNPEP2, ZNF454, DOK5, MASP1, RSPO1, PROS1, CNTNAP3P1,
RAB23, SERPING1, EFEMP2, MTCL3, ZEB1, ZNF502, RET, CAPN6, RBM24, TMEM200A, SFRP1, ATP5PBP5, FAP, PTGFR, RFX8, GNG8, RP11-578F21.10, PLAAT5, C8orf48, TIMP2, CCDC178, MAGED4B, COL6A3, LRRC66, PCDHGA4,
KANK2, PURG, DCAF12L2, PDZRN3, RND3, GNA14, SALL1, MAGED4, DIXDC1, AC026369.1, FNDC4, LRFN5, TMEM35A, CNTN4, AKAP19, ISLR, CALD1, TMEM132D, WBP1L, CLDN23, SOBP, PCDHA2, PCDHA8, XG, SERINC1,
TMEM204, SGIP1, RAB9B, GSC, FBLN1, AMOT, HGF, MAP6, MICU3, CLMP, C14orf132, GPNMB, ABCA8, C1QTNF5, ACSS3, WIPI1, RASL12, DIRC1, LRRN1, CLIP3, SERP2, UBE2D3P3, GPRASP2, APPL2, HSD17B14,
ZMAT4, AEBP1, BEND6, USP9YP21, TMEM252, CORO2B, OLFML2B, CDH11, CTHRC1, TMEM150C, TMSB15A, PCDHGA2, GSTA4, PGM5P4, SYNDIG1, HYDIN2, RXFP1, NEFM, THBS2, PCDHB7, COL6A2, DPP4, LPAR1, MDK, PBXIP1,
FRZB, PTN, RP13-565O16.2, PTGES3P1, RP5-981L23.2, TMEM215, NPR2, ZNF521, LRRN4CL, MDFIC, NR0B1, LIMS4, PKD2, PKIG, MIMS2, MFGE8, NAP1L3, RHOQ, ABCA9, BEX4, EDA2R, SLC7A8, PDGFD, TMEFF1, GAS2,
TENM4, HPSE2, FAM114A1, CCDC71L, MAF, CDH13, RP11-137N23.1, HOXA13, EPS8, PCDHB4, AGTR1, ADAMTS7, CATSPERT, CRHR1, PENK, PALLD, ADAMTS5, STMN2, CYS1, TFAP2D, CLIC4, ST8SIA2, MYZAP, TGFB2, KIDINS220,
MGP, ARMCX1, GOLGA6L5P, SCPEP1, NFATC4, THY1, SLC2A12, ASTN1, TWIST1, COL6A1, PF4V1, WWTR1, HSPB2-C11orf52, PCDHGB3, LRRC17, KERA, LAYN, SRPX2, ZNF804A, CCNG2, AXIN2, GRIA3, PNMA8B, TEK, TSPYL5,
SPOCK1, CCL11, PARVA, PDPN, ALDH1A1, MITF, TRPC3, MFAP4, HSPB2, GPRASP1, SH3PXD2B, MRAS, ZC2HC1A, LTBP1, S1PR1, SSC5D, ZDHHC2, EBF3, UBL3, CTSF, SEMA3C, NR2F2, PTGER2, GTF2A1L, DBX2
